# ammonium acetate chemotaxis defective

Organism: Caenorhabditis elegans
Source: WormBase phenotype annotations

Animals fail to execute directed movement in response to ammonium acetate. In C. elegans, ammonium acetate is an attractant.

Genes whose perturbation gives this phenotype (11):
- ceh-36 (Homeobox protein ceh-36): (allele) WBPaper00031959
- che-2 (WD_REPEATS_REGION domain-containing protein): (allele) WBPaper00031959
- che-3 (Cytoplasmic dynein 2 heavy chain 1): (allele) WBPaper00031959
- daf-11 (Receptor-type guanylate cyclase daf-11;guanylate cyclase): (allele) WBPaper00031959
- frh-1 (Frataxin, mitochondrial): (RNAi) WBPaper00041842
- gcy-22 (Receptor-type guanylate cyclase gcy-22): (allele) WBPaper00037088
- odr-1 (guanylate cyclase): (allele) WBPaper00031959
- odr-3 (Guanine nucleotide-binding protein alpha-17 subunit): (allele) WBPaper00031959
- osm-3 (Osmotic avoidance abnormal protein 3): (allele) WBPaper00031959
- tax-2 (Cyclic nucleotide-binding domain-containing protein): (allele) WBPaper00031959
- tax-4 (Cyclic nucleotide-gated channel): (allele) WBPaper00041842

Identifier: WBPhenotype:0001484
Parent terms: is a odorant positive chemotaxis variant; is a aqueous positive chemotaxis defective
